Sneddon syndrome
Homo sapiens, Alliance of Genome Resources disease annotations

An artery disease that is characterized by onset of livedo reticularis in the second decade and onset of cerebrovascular disease in early adulthood and that has material basis in compound heterozygous mutation in the CECR1 gene (ADA2) on chromosome 22q11.

Identifier: DOID:13096
Synonyms: Ehrmann-Sneddon syndrome; idiopathic livedo reticularis with systemic involvement; livedo racemosa-cerebrovascular accident syndrome; livedo reticularis and cerebrovascular accidents; livedo reticularis, systemic involvement; SNDNS
Parent terms: is a artery disease; is a syndrome; is a cerebrovascular disease; is a vascular skin disease
Evidence codes: IAGP association of genotype and phenotype

Associated genes (1):
- ADA2 (adenosine deaminase 2): implicated, IAGP
